PIK3C2B (phosphatidylinositol-4-phosphate 3-kinase catalytic subunit type 2 beta)
Homo sapiens, KEA3, mentha library

Content: binding partners from mentha

Interacting proteins (23):
CRK, CYLD, EGFR, ERBB2, FAN1, FASN, GRB2, ITSN1, ITSN2, KLHL2, NCK1, NTRK1, PDGFRB, PIK3R1, SF1, SFN, SH3YL1, SHC1, TRIM27, UBC, VCP, YWHAQ, YWHAZ
